Organism: Gallus gallus
Source: miEAA, miRBase Seed family mature

microRNAs (1):
gga-miR-383-5p

microRNA set: GAUCAGA
